Curated Gene Ontology annotations of one organism
Evidence codes: IPI physical interaction; ISS sequence or structural similarity

Knl1/Spc105 complex (cellular component, GO:0180019)
- KRE28 (Outer kinetochore KNL1 complex subunit KRE28): part of, ISS

cytoplasm (cellular component, GO:0005737)
- TDA2 (Topoisomerase I damage affected protein 2): located in, ISS
- SHE2 (SWI5-dependent HO expression protein 2): located in, ISS
- DEF1 (RNA polymerase II degradation factor 1): located in, ISS

endoplasmic reticulum membrane (cellular component, GO:0005789)
- SEC11 (Signal peptidase complex catalytic subunit SEC11): located in, ISS

kinetochore (cellular component, GO:0000776)
- KRE28: located in, ISS

mitochondrial inner membrane (cellular component, GO:0005743)
- INA17 (Inner membrane assembly complex subunit 17): located in, ISS
- COX2 (Cytochrome c oxidase subunit 2): located in, ISS

mitochondrion (cellular component, GO:0005739)
- SHE10 (Outer spore wall assembly protein SHE10): located in, ISS
- CCM1 (Mitochondrial 15S rRNA processing factor CCM1): located in, ISS

nucleus (cellular component, GO:0005634)
- RAI1 (Decapping nuclease RAI1): located in, ISS
- SHE2: located in, ISS
- DEF1: located in, ISS
- KRE28: located in, ISS

vacuolar membrane (cellular component, GO:0005774)
- KLTH0C04972g (Vacuolar membrane protease): located in, ISS

RNA NAD+-cap (NAD+-forming) hydrolase activity (molecular function, GO:0110152)
- RAI1: enables, ISS

cytochrome-c oxidase activity (molecular function, GO:0004129)
- COX2: enables, ISS

protein binding (molecular function, GO:0005515)
- KLTH0C07942g (KLTH0C07942p): enables, IPI with UniProtKB:C5DF24 PMID:23219485; enables, IPI with UniProtKB:C5DF24 PMID:24793651
- KLTH0D11660g (Autophagy-related protein 29): enables, IPI with UniProtKB:C5DEB9 PMID:23219485; enables, IPI with UniProtKB:C5DEB9 PMID:24793651

signal peptidase activity (molecular function, GO:0009003)
- SEC11: enables, ISS

homologous chromosome orientation in meiotic metaphase I (biological process, GO:0031619)
- KRE28: involved in, ISS

regulation of meiosis I spindle assembly checkpoint (biological process, GO:1905325)
- KRE28: involved in, ISS

Organism: Lachancea thermotolerans CBS 6340
